# hypomyelinating leukodystrophy 23

Organism: Rattus norvegicus
Source: Rat Genome Database disease ontology annotations
Evidence codes: ISO sequence orthology

A hypomyelinating leukodystrophy characterized by ataxia, deafness, liver dysfunction, and dilated cardiomyopathy that has material basis in homozygous mutation in the RNF220 gene on chromosome 1p34. This disease results in death in the first or second decade of life.

Genes annotated directly (1):
- Rnf220 (ring finger protein 220): ISO from OMIM; ISO from ClinVar PMID:25741868

Identifier: DOID:0070397
Synonyms: HLD23; Hypomyelinating Leukodystrophy 23 with Ataxia, Deafness, Liver Dysfunction, and Dilated Cardiomyopathy
Parent terms: is a autosomal recessive disease; is a hypomyelinating leukodystrophy
